# developmental and epileptic encephalopathy 80

Organism: Danio rerio
Source: Alliance of Genome Resources disease annotations
Evidence codes: IEA electronic annotation

A developmental and epileptic encephalopathy characterized by onset in the first year of life of refractory seizures, severe global developmental delay, and defective synthesis of glycosylphosphatidylinositol that has material basis in homozygous or compound heterozygous mutation in the PIGB gene on chromosome 15q21.3.

Associated genes (1):
- pigb (phosphatidylinositol glycan anchor biosynthesis, class B): implicated via orthology, IEA based on PIGB (Hsa)

Identifier: DOID:0112216
Synonyms: DEE80; early infantile epileptic encephalopathy 80; EIEE80; glycophosphatidylinositol biosynthesis defect 20; glycosylphosphatidylinositol biosynthesis defect 20; GPIBD20
Parent terms: is a early infantile epileptic encephalopathy; is a autosomal recessive disease; is a developmental and epileptic encephalopathy; is a Glycosylphosphatidylinositol Deficiency
